Gene list: PTPN6
Species: Homo sapiens
Database: Harmonizome dataset Hub Proteins Protein-Protein Interactions
Description: protein tyrosine phosphatase, non-receptor type 6. The protein encoded by this gene is a member of the protein tyrosine phosphatase (PTP) family. PTPs are known to be signaling molecules that regulate a variety of cellular processes including cell growth, differentiation, mitotic cycle, and oncogenic transformation. N-terminal part of this PTP contains two tandem Src homolog (SH2) domains, which act as protein phospho-tyrosine binding domains, and mediate the interaction of this PTP with its substrates. This PTP is expressed primarily in hematopoietic cells, and functions as an important regulator of multiple signaling pathways in hematopoietic cells. This PTP has been shown to interact with, and dephosphorylate a wide spectrum of phospho-proteins involved in hematopoietic cell signaling. Multiple alternatively spliced variants of this gene, which encode distinct isoforms, have been reported. [provided by RefSeq, Jul 2008] (NCBI Entrez Gene Database, 5777)
Link: http://www.ncbi.nlm.nih.gov/gene/5777
Set type: hub protein
Association: protein-hub protein associations from aggregated protein-protein interaction data
Measurement: association by data aggregation

Genes (168):
GRB2, ABL1, KLRC1, NFAT5, STAT5B, PLCB3, ZAP70, IL7R, BTLA, PRKCD, IL2RB, JAK1, MAP3K7, IL3RA, SIGLEC12, JAK2, TRAF6, CNTFR, PTPN11, ESR1, PTK2B, KIR3DL2, IL12RB1, LCP2, CD79A,
KHDRBS1, ROS1, SSTR2, IL4R, KIR2DL3, GHR, PRLR, CD5, IL23R, TFG, CD79B, VAV2, CEACAM1, GALT, NR5A2, IRS2, SIGLEC9, CSF3R, SMAD3, CAV1, MAP3K4, CD19, DOK1, SIGLEC10, IL11RA,
KIR3DL1, PRKCA, IL22RA2, BLNK, GAB2, INSR, HBA1, IL2RA, CSF2RB, IFNGR2, LEPR, SPATA2, IL22RA1, IL20RA, LYN, CRLF2, AP2A1, FYN, KLRB1, STAT3, CLEC4A, TMEM62, IL13RA1, SYK, KLRA1P,
PTPRC, BCR, SIGLEC11, JAK3, IL20RB, CD46, ACTN1, LILRB1, PIK3R1, KIR2DL4, CD22, LILRB4, IL15RA, PRKCQ, LILRB2, CTLA4, PAG1, KIT, IL9R, TYK2, MPL, CUZD1, FCRL3, IL6ST, CTNNB1,
VAV3, TLR10, PTPN6, CBL, LAT, SIGLEC7, IL5RA, IL6R, VAV1, PECAM1, ACTN4, IRAK1, MPIG6B, IL10RB, SLAMF6, CDK2, IFNGR1, SIGLEC5, EPOR, NOS1, TLR2, CDC5L, CD247, OSMR, LIFR,
TREML1, CTNND1, CD33, SRC, BTK, IL2RG, IRS4, PDCD1, KIR2DL2, LILRB3, CSF2RA, IL21R, CD72, IRF8, IRF1, IL13RA2, KIR2DL1, LCK, TNFRSF1A, MYH9, CXCR4, LAIR1, EGFR, IL10RA, PILRB,
IFNLR1, KDR, HOXA10, KIR2DL5A, NTRK1, SIRPA, CD300LF, FLT3, FAS, IFNAR2, FCGR2B, MS4A2, PILRA, SHC1, STAT6, IFNAR1, SOS1, IL12RB2
